Organism: Homo sapiens
Source: Harmonizome dataset TISSUES Text-mining Tissue Protein Expression Evidence Scores
Set type: tissue
Association: protein-tissue associations from automated text-mining of biomedical literature
Measurement: association by text-mining

Genes (75):
TGFB2 CPNE6 FOXC1 TH SRCIN1 BCAP29 LYPLAL1 IPO5 GDNF KCNC3 ATL2 TGFB1 CRYAA NGF HLA-B FASLG COL8A2 SAG PXDN CD4 PLAT CYP1B1 LTBP3 PITX2 ELSPBP1
LTBP2 AFM EDA DBH NPY NDP CAPN1 ALB VSX1 FGFR2 BAG3 NTF3 TAC1 BOC HLA-E FBLN1 COL4A1 ITGAM EHMT1 ACHE HDC CRYGS MYOC FLCN DKK3
PNMT COL4A3 TRIM37 PITX3 FGF2 PLG PAX4 POU4F1 C4A IKBKG EXT1 MIF BMP7 PRF1 BDNF PDXK CHAT CALCA EDN1 FN1 OPN4 PTER GLB1 ICAM2 RBP3

Gene list: anterior chamber of the eye
That portion of the aqueous-containing space between the cornea and the lens which is bounded in front by the cornea and part of the sclera, and behind by the iris, part of the ciliary body, and that part of the lens which presents through the pupil. (BRENDA Tissue and Enzyme Source Ontology, BTO_0002084)
